Organism: Homo sapiens
Source: Harmonizome dataset InterPro Predicted Protein Domain Annotations
Set type: protein domain
Association: protein-protein domain associations by sequence similarity to domain signatures
Measurement: association by computational motif search

Genes (7):
- HM13 (histocompatibility minor 13)
- PSEN1 (presenilin 1)
- PSEN2 (presenilin 2)
- SPPL2A (signal peptide peptidase like 2A)
- SPPL2B (signal peptide peptidase like 2B)
- SPPL2C (signal peptide peptidase like 2C)
- SPPL3 (signal peptide peptidase like 3)

Gene list: Presenilin/signal peptide peptidase
Link: https://www.ebi.ac.uk/interpro/entry/IPR006639
